cell wall glycoprotein biosynthetic process
Arabidopsis thaliana, Gene Ontology annotations

The chemical reactions and pathways resulting in the formation of cell wall glycoproteins, any cell wall protein that contains covalently bound sugar residues.

Identifier: GO:0031506
Synonyms: cell wall glycoprotein anabolism; cell wall glycoprotein biosynthesis; cell wall glycoprotein formation; cell wall glycoprotein synthesis
Parent terms: is a glycoprotein biosynthetic process; is a cell wall macromolecule biosynthetic process
Aspect: biological process
Evidence codes: IMP mutant phenotype

Genes annotated directly (1):
- XEG113 (xyloglucanase 113): acts upstream of or within, IMP PMID:19667208
